Trypanosoma Pyrophosphate-dependent phosphofructokinase (Trypano pfk)
Therapeutic Target Database, literature-reported target

Gene: Trypano pfk
Synonyms: Pyrophosphate-dependent 6-phosphofructose-1-kinase; Pyrophosphate--fructose 6-phosphate 1-phosphotransferase alpha subunit; PPi-PFK; PFP-ALPHA; PFP; 6-phosphofructokinase, pyrophosphate dependent
Class: Kinase
EC number: EC 2.7.1.11
Function: Regulatory subunit of pyrophosphate--fructose 6- phosphate 1-phosphotransferase.

Drugs by highest clinical status
Investigative: POLYSIN (inhibitor)
